Organism: Homo sapiens
Source: Harmonizome dataset GeneRIF Biological Term Annotations
Set type: biological term
Association: gene-biological term associations from literature-supported statements describing functions of genes
Measurement: association by literature curation

Genes (8):
- ALCAM (activated leukocyte cell adhesion molecule)
- BRCA2 (BRCA2 DNA repair associated)
- VEGFC (vascular endothelial growth factor C)
- BRCA1 (BRCA1 DNA repair associated)
- CD34 (CD34 molecule)
- SERPINE1 (serpin family E member 1)
- CDH1 (cadherin 1)
- MLKL (mixed lineage kinase domain like pseudokinase)

Gene set: pac
